Organism: Mus musculus (genes given as human orthologs)
Source: Harmonizome
observed phenotypes of transgenic mice collected from mouse phenotyping studies

## unilateral deafness
A unilateral absence of sensory perception of sound. (Human Phenotype Ontology, HP_0009900)
Genes: AQP4, PHEX, SIX1

## tricuspid valve stenosis
A tricuspid valve disease that is characterized by the narrowing of the orifice of the tricuspid valve of the heart. This causes increased resistance to blood flow through the valve. (Human Disease Ontology, DOID_4078)
Genes: CNTRL, HEY2

## abnormal cell mass
anomaly in the total physical bulk or volume of a cell compared to the normal state (Mammalian Phenotype Ontology, MP_0003902)
Genes: GABPA, RB1CC1

## absent sacral vertebrae
absence of all of the bony segments of the spine located posterior to the lumbar vertebrae and anterior to the caudal vertebrae (Mammalian Phenotype Ontology, MP_0004656)
Genes: GDF11, PCSK5, SP8, WNT3A

## abnormal transitional stage t3 b cell morphology
any structural anomaly of a type of a transitional stage B cell that expresses surface IgM and IgD, and CD62L; it is an anergic B cell that does not proliferate upon BCR signaling, is found in the spleen and lymph nodes, and has the phenotype surface IgM-positive, surface IgD-positive, CD21-positive, CD23-positive, and CD62L-positive (Mammalian Phenotype Ontology, MP_0009921)
Genes: ATP11C, CD79A, SPPL2A

## decreased interleukin-3 secretion
reduction in the production or release of a multilineage cell growth factor secreted by lymphocytes, epithelial cells and astrocytes which stimulates clonal proliferation and differentiation of various types of blood and tissue cells (Mammalian Phenotype Ontology, MP_0008697)
Genes: IL4, MEFV, NFATC2IP

## delaminated cerebral cortex
splitting of the layers of the grey cellular mantle covering the surface of the brain (Mammalian Phenotype Ontology, MP_0000791)
Genes: COL4A1

## short zygomatic bone
reduced length of the bone that forms the prominence of the cheek (Mammalian Phenotype Ontology, MP_0003108)
Genes: ALX1, GJA1, HRAS, SIX1

## absent urinary bladder
absence of the distensible musculomembranous organ that serves to collect and store urine excreted by the kidneys (Mammalian Phenotype Ontology, MP_0009252)
Genes: DACT1, HOXA13, SESTD1

## absent mature gamma-delta t cells
absence of a mature T cell expressing an gamma-delta T cell receptor complex (Mammalian Phenotype Ontology, MP_0008355)
Genes: CD247, IL2RG, IL7R, LAT

## lamellar cataracts
a concentric lens opacity which is limited to layers of the cortex, affecting one lamella or zonule of an otherwise clear lens; usually congenital (Mammalian Phenotype Ontology, MP_0010262)
Genes: CRYGB

## short outer hair cell stereocilia
reduced length of the nonmotile, actin-filled specialized microvilli (stereocilia) which are normally arrayed on cochlear outer hair cells (Mammalian Phenotype Ontology, MP_0004531)
Genes: WHRN, MYO15A, PTPRQ, RDX

## decreased neural crest cell proliferation
reduced ability of the transient and migratory group of cells that emerge from the dorsal region of the neural tube and migrate to many peripheral locations to form various tissues of the adult to undergo rapid expansion by cell division (Mammalian Phenotype Ontology, MP_0012741)
Genes: EXT1, TCOF1

## hair follicle outer rooth sheath hyperplasia
overdevelopment or increased size, usually due to a increased number of cells, outermost layer of the hair follicle that merges proximally with the basal layer of the interfollicular epidermis and distally with the hair bulb (Mammalian Phenotype Ontology, MP_0010688)
Genes: AARS1, BMP7, CTSV, DSG4

## retinal hemorrhage
Hemorrhage occurring within the retina. (Human Phenotype Ontology, HP_0000573)
Genes: FZD4, IL18, PDGFRB, TSPAN12, VEGFA

## esophageal epithelium hyperplasia
overdevelopment or increased size, usually due an increased number of cells in the epithelial layer lining the luminal space of the esophagus (Mammalian Phenotype Ontology, MP_0000466)
Genes: ATP2A2, KRT4, RAB25, SLC9A3

## abnormal lower lip morphology
any structural anomaly of the muscular fold bounding the opening of the mouth inferiorly (Mammalian Phenotype Ontology, MP_0012524)
Genes: HOXB1, HOXB2

## absent dorsal root ganglion
absence of the groups of sensory nerve cell bodies located on the dorsal spinal roots within the vertebral column (Mammalian Phenotype Ontology, MP_0008460)
Genes: PAX3, PDPK1, VPS54

## absent lacrimal glands
missing the glands that secrete tears (Mammalian Phenotype Ontology, MP_0001347)
Genes: FGFR2, FIGN, NDST1, OTX1, TP63

## decreased heart left ventricle size
less than average size of the left ventricle compared to the average for a particular population (Mammalian Phenotype Ontology, MP_0010580)
Genes: AGTR2, FOXM1, GBE1, TERC, TLR2

## abnormal cranial neural crest cell proliferation
any anomaly in the ability of the cranial neural crest cells (NCCs) to undergo rapid expansion by cell division (Mammalian Phenotype Ontology, MP_0012758)
Genes: EXT1, TCOF1

## pancreatic acinar cell atrophy
acquired diminution of the pancreatic acinar cells associated with wasting as from death and reabsorbtion of cells, diminished cellular proliferation, decreased cellular volume, pressure, ischemia, malnutrition, reduced function or malfunction, or hormonal changes (Mammalian Phenotype Ontology, MP_0009150)
Genes: AGTR2, CFTR, IFT88, SLC39A5

## increased white fat cell lipid droplet size
increase in the size of the single large lipid droplet or vacuole of white fat cells (Mammalian Phenotype Ontology, MP_0009121)
Genes: KDM3A

## increased activation-induced b cell apoptosis
increased frequency of B cell apoptosis that occurs upon engagement of either the B cell receptor or CD40, but not both; the engagement leads to expression of fas or related receptors that make the B cell susceptible to fas-ligand mediated death (Mammalian Phenotype Ontology, MP_0010674)
Genes: CD22, NFKBIA

## short excitatory postsynaptic current decay time
Genes: GRIK5, RPS6KA3

## abnormal activation-induced b cell apoptosis
any anomaly in the process in which B cell apoptosis occurs upon engagement of either the B cell receptor or CD40, but not both; the engagement leads to expression of fas or related receptors that make the B cell susceptible to fas-ligand mediated death (Mammalian Phenotype Ontology, MP_0010669)
Genes: CD22, NFKBIA, OTUD7B, PKN1, SPPL2A

## uterine cervix inflammation
Genes: TP63

## abnormal rathke's pouch apoptosis
any change in the timing or number of Rathke's pouch cells undergoing programmed cell death (Mammalian Phenotype Ontology, MP_0013352)
Genes: FGF10, FGFR2, LHX3, NKX2-1, NOG, PITX2

## increased interleukin-23 secretion
increase in the production or release of a heterodimeric cytokine that plays a role in innate and adaptive immune responses; it is produced by dendritic cells, macrophages and a variety of other immune cells (Mammalian Phenotype Ontology, MP_0008690)
Genes: ACKR4, AIRE

## increased catalase activity
greater ability to catalyze the reaction: 2 hydrogen peroxide = O2 + 2 H2O (Mammalian Phenotype Ontology, MP_0011593)
Genes: AIFM1


Collection: MPO Gene-Phenotype Associations
